Organism: Mus musculus
Source: miEAA, GO Annotations indirect mature

microRNAs (1):
mmu-miR-1896

microRNA set: carnosine biosynthetic process (GO:0035499)
